Organism: Homo sapiens
Source: Enrichr library GWAS Catalog 2025
Set type: genes mapped to variants associated with a trait
Resource: https://www.ebi.ac.uk/gwas

Genes (9):
- LUZP2 (leucine zipper protein 2)
- NPL (N-acetylneuraminate pyruvate lyase)
- SLC40A1 (solute carrier family 40 member 1)
- MOGAT2 (monoacylglycerol O-acyltransferase 2)
- RAB31 (RAB31, member RAS oncogene family)
- COL7A1 (collagen type VII alpha 1 chain)
- PTER (phosphotriesterase related)
- DOK6 (docking protein 6)
- SVIL (supervillin)

Set: BONE FRACTURE IN OSTEOPOROSIS
